# CRD-mediated mRNA stability complex

Organism: Canis lupus familiaris
Source: Gene Ontology annotations
Aspect: cellular component
Evidence codes: IBA biological aspect of ancestor; IEA electronic annotation

A protein complex that binds to, and promotes stabilization of, mRNA molecules containing the coding region instability determinant (CRD). In human, it may consist of IGF2BP1, HNRNPU, SYNCRIP/HNRNPQ, YBX1, and DHX9.

Genes annotated directly (4):
- IGF2BP1 (insulin like growth factor 2 mRNA binding protein 1): part of, IEA
- SYNCRIP (synaptotagmin binding cytoplasmic RNA interacting protein): part of, IBA; IEA
- DHX9 (DExH-box helicase 9): part of, IEA
- CSDE1 (cold shock domain containing E1): part of, IBA; IEA

Identifier: GO:0070937
Synonyms: coding-region determinant of instability-mediated mRNA stability complex; coding-region instability determinant -mediated mRNA stability complex
Parent terms: is a intracellular protein-containing complex
